Organism: Mus musculus
Source: miEAA, miRTarBase mature

microRNAs (3):
- mmu-miR-324-3p
- mmu-miR-434-3p
- mmu-miR-129-5p

microRNA set: Stx8
